# cellular response to glycoprotein

Organism: Bos taurus
Source: Gene Ontology annotations
Aspect: biological process
Evidence codes: IEA electronic annotation; ISS sequence or structural similarity

Any process that results in a change in state or activity of a cell (in terms of movement, secretion, enzyme production, gene expression, etc.) as a result of a glycoprotein stimulus.

Genes annotated directly (2):
- NPPC (natriuretic peptide C): involved in, IEA
- TSHR (thyroid stimulating hormone receptor): involved in, IEA; ISS

Further genes annotated to more specific terms (1):
- SLC5A5 (solute carrier family 5 member 5)

Identifier: GO:1904588
Synonyms: cellular response to glycoproteins
Parent terms: is a cellular response to oxygen-containing compound; is a response to glycoprotein
Child terms with annotated genes: cellular response to Thyroid stimulating hormone (1)
